# dyslexia

Organism: Homo sapiens
Source: Alliance of Genome Resources disease annotations
Evidence codes: IAGP association of genotype and phenotype; IEA electronic annotation

A reading disorder resulting from a developmental reading disability involving the inability to process graphic symbols resulting in impairment of reading ability.

Associated genes (7):
- DCDC2 (doublecortin domain containing 2): implicated, IAGP PMID:19238550; IAGP PMID:20068590; IAGP PMID:22750057; 1 more
- DCLK1 (doublecortin like kinase 1): implicated via orthology, IEA based on zyg-8 (Cel)
- DCLK2 (doublecortin like kinase 2): implicated via orthology, IEA based on zyg-8 (Cel)
- DCX (doublecortin): implicated via orthology, IEA based on zyg-8 (Cel)
- DNAAF4 (dynein axonemal assembly factor 4): implicated, IAGP
- DRD4 (dopamine receptor D4): implicated, IAGP PMID:14755455
- FOXP2 (forkhead box P2): implicated, IAGP PMID:21897444

Shown not to apply (1):
- FOXP2 : not implicated, IAGP PMID:21897444

Further genes annotated to more specific terms (2):
ORAI1 STIM1

Identifier: DOID:4428
Synonyms: Developmental Dyslexia; developmental dyslexias; developmental reading disabilities; Developmental Reading Disability; Developmental Reading Disorder; developmental reading disorders
Parent terms: is a reading disorder; is a language disorder
Child terms with annotated genes: Stormorken syndrome (2)
